microRNA set: Prelid3a
Species: Mus musculus
Database: miEAA, miRTarBase mature

microRNAs (4):
- mmu-miR-466d-5p
- mmu-miR-466l-5p
- mmu-miR-466i-5p
- mmu-miR-466k
